PD230360
Homo sapiens, Probes & Drugs

Targets (8):
- MAPT (microtubule associated protein tau): biochemical pActivity 5.35
- FFP: biochemical pActivity 6.45
- ALDH1A1 (aldehyde dehydrogenase 1 family member A1): biochemical pActivity 4.6
- FTL (ferritin light chain): biochemical pActivity 5.05
- HTT (huntingtin): biochemical pActivity 6.25
- NPSR1 (neuropeptide S receptor 1): biochemical pActivity 6.0
- GAA (alpha glucosidase): biochemical pActivity 4.3
- TGR: biochemical pActivity 4.3
